CORUM Protein Complexes
Organism: Homo sapiens
Source: Harmonizome
Proteins participating in complexes by manual literature curation

SH3GL2, SH3KBP1 (CIN85-SH3GL2 complex)
MED16, MED23, MED24 (Sur2 subcomplex of mediator)
ADGRG1, CD81, GNB2, GNB3 (GPR56-CD81-Galphaq/11-Gbeta complex)
APAF1, CASP9, CYCS (Apoptosome-procaspase 9 complex)
HAP1, HTT, ITPR1 (InsP3R1-HAP1A-Htt complex)
PCNA (PCNA homotrimer complex)
GATA1, LDB1, LMO2, TAL1, TCF3 (Ldb1-Lmo2-Gata-1-Tal1-E47 complex)
IL2RG, IL4, IL4R (IL4-IL4R-IL2RG complex)
NOD2, RIPK2 (Ripk2-Nod2 complex)
CHTF18, RFC2, RFC3, RFC4, RFC5 (CTF18-RFC subcomplex)
SNAP23, STX4, VAMP8 (SNARE complex (Stx4, Vamp8, Snap23))
ITGA9, ITGB1, SPP1 (ITGA9-ITGB1-SPP1 complex; A protein complex that consists of an alpha9-beta1 integrin complex bound to osteopontin. (Gene Ontology, GO_0071127))
RB1, RUNX2 (Rb1-Runx2 complex)
PTF1A, RBPJ, TCF12 (PTF1 complex (Ptf1a, Tcf12, Rbpj))
CD47, ITGA2, ITGB1 (ITGA2-ITGB1-CD47 complex; A protein complex that consists of an alpha2-beta1 integrin complex bound to the cell surface protein CD47. (Gene Ontology, GO_0071084))
MPRIP, PPP1R12A (MRIP-MBS complex)
MLST8, MTOR, RPTOR (mTOR-signaling complex (FRAP1/mTOR, GBL, RAPTOR))
ITGAV, ITGB5, SPP1 (ITGAV-ITGB5-SPP1 complex; A protein complex that consists of an alphav-beta5 integrin complex bound to osteopontin. (Gene Ontology, GO_0070031))
GATA1, LDB1, TAL1 (Gata1-Ldb1-Tal1 complex)
BCAR1, CRK, DOCK1 (CRK-BCAR1-DOCK1 complex)
AKAP8L, CHUK, IQGAP2, RELA, TNIP2 (CHUK-IQGAP2-AKAP8L-RELA-TNIP2 complex)
AXIN1, DVL1, FRAT1, GSK3B (Quaternary complex (Dvl, Gsk3b, Frat1, Axin1))
SNAP23, STX4, VAMP3, VAMP8 (SNARE complex (STX4, VAMP8, VAMP3, SNAP23))
ITGAV, ITGB6, SPP1 (ITGAV-ITGB6-SPP1 complex; A protein complex that consists of an alphaV-beta6 integrin complex bound to osteopontin. (Gene Ontology, GO_0071126))
CRKL, WAS, WIPF1 (CRKL-WIPF1-WAS complex)
MAP3K11, SNRPE (B-raf-MAP3K11 complex)
CCNB1, CDK1, GADD45B, PCNA (CDC2-PCNA-CCNB1-GADD45B complex)
PCNA, RFC2, RFC3, RFC4, RFC5 (PCNA-RFC2-5 complex)
HDAC2, MXD1, SIN3A (MAD1-mSin3A-HDAC2 complex)
GRIN1, TIAM1 (TIAM1-GRIN1 complex)
